Organism: Candidozyma auris
Source: Gene Ontology annotations
Aspect: cellular component
Evidence codes: IEA electronic annotation

Genes annotated directly (1):
- B9J08_000510: located in, IEA

GO term: inner layer of spore wall
Either of the two innermost layers of the spore wall, as described in Saccharomyces.
Identifier: GO:0005632
Parent terms: is a cellular anatomical structure; part of ascospore wall
